Organism: Drosophila melanogaster
Source: FlyEnrichr library GO Biological Process 2018
Set type: genes annotated to a Gene Ontology biological process

Genes (9):
Ubi-p5E ubl Loxl2 Loxl1 RpL40 UbcE2M lwr Atg10 Sumo

Gene set: protein modification process (GO:0036211)
